# Pick's disease

Organism: Danio rerio
Source: Alliance of Genome Resources disease annotations
Evidence codes: IEA electronic annotation

A frontotemporal dementia that is characterized by a spectrum of neuropsychiatric symptoms ranging from those that affect the patient's personality to those that cause a decline in cognitive function.

Associated genes (20):
- atf2 (activating transcription factor 2): marker via orthology, IEA based on ATF2 (Hsa)
- creb1a (cAMP responsive element binding protein 1a): marker via orthology, IEA based on CREB1 (Hsa)
- creb1b (cAMP responsive element binding protein 1b): marker via orthology, IEA based on CREB1 (Hsa)
- fosaa (Fos proto-oncogene, AP-1 transcription factor subunit a): marker via orthology, IEA based on FOS (Hsa)
- fosab (Fos proto-oncogene, AP-1 transcription factor subunit b): marker via orthology, IEA based on FOS (Hsa)
- hnmt (histamine N-methyltransferase): marker via orthology, IEA based on HNMT (Hsa)
- map2k6 (mitogen-activated protein kinase kinase 6): implicated via orthology, IEA based on MAP2K6 (Hsa)
- mapta (microtubule-associated protein tau a): implicated via orthology, IEA based on MAPT (Hsa), tau (Dme)
- maptb (microtubule-associated protein tau b): implicated via orthology, IEA based on MAPT (Hsa), tau (Dme)
- psen1 (presenilin 1): implicated via orthology, IEA based on PSEN1 (Hsa)
- sncb (synuclein, beta): marker via orthology, IEA based on SNCB (Hsa)
- tardbpa (TAR DNA binding protein a): marker via orthology, IEA based on TARDBP (Hsa)
- tardbpb (TAR DNA binding protein b): marker via orthology, IEA based on TARDBP (Hsa)
- tubb2 (tubulin, beta 2A class IIa): implicated via orthology, IEA based on TUB2 (Sce)
- tubb2b (tubulin, beta 2b): implicated via orthology, IEA based on TUB2 (Sce)
- tubb4ba (tubulin, beta 4B class IVba): implicated via orthology, IEA based on TUB2 (Sce)
- tubb4bb (tubulin, beta 4B class IVbb): implicated via orthology, IEA based on TUB2 (Sce)
- tubb4bl (tubulin, beta 4B class IVb-like): implicated via orthology, IEA based on TUB2 (Sce)
- tubb5 (tubulin, beta 5): implicated via orthology, IEA based on TUB2 (Sce)
- zgc:65894 (zgc:65894): implicated via orthology, IEA based on TUB2 (Sce)

Identifier: DOID:11870
Synonyms: circumscribed lobar atrophy of the brain; circumscribed lobar brain atrophy; dementia in Pick's disease; dementia with lobar atrophy and neuronal cytoplasmic inclusions; Lobar Atrophy (Brain); Lobar Atrophy Of Brain
Parent terms: is a frontotemporal dementia
